Cenani-Lenz syndactyly syndrome
Danio rerio, Alliance of Genome Resources disease annotations

A dysostosis characterized by syndactyly, malformation of the forearm and lower limb bones, renal hypoplasia or aplasia and that has material basis in homozygous or compound heterozygous mutation in the LRP4 gene on chromosome 11p11.

Identifier: DOID:0090015
Synonyms: Cenani-Lenz Syndactyly; Cenani syndactylism; CLSS; syndactyly, Cenani-Lenz type; Syndactyly type 7; syndactyly type VII
Parent terms: is a syndactyly; is a dysostosis; is a genetic disease
Evidence codes: IEA electronic annotation

Associated genes (1):
- lrp4 (low density lipoprotein receptor-related protein 4): implicated via orthology, IEA based on LRP4 (Hsa)
